# OTX2

Organism: Homo sapiens
Source: miEAA, TransmiR Transcription factors precursor

microRNAs (138):
hsa-mir-101-1, hsa-mir-10396a, hsa-mir-103a-2, hsa-mir-10525, hsa-mir-106a, hsa-mir-1181, hsa-mir-12136, hsa-mir-1231, hsa-mir-1243, hsa-mir-1244-1, hsa-mir-1248, hsa-mir-1252, hsa-mir-1262, hsa-mir-1282, hsa-mir-1307, hsa-mir-1323, hsa-mir-135b, hsa-mir-148a, hsa-mir-148b, hsa-mir-18b, hsa-mir-193a, hsa-mir-19b-2, hsa-mir-205, hsa-mir-20b, hsa-mir-21,
hsa-mir-211, hsa-mir-2116, hsa-mir-219a-2, hsa-mir-22, hsa-mir-301a, hsa-mir-302a, hsa-mir-302b, hsa-mir-302c, hsa-mir-302d, hsa-mir-3085, hsa-mir-3119-2, hsa-mir-3131, hsa-mir-3146, hsa-mir-3158-1, hsa-mir-3169, hsa-mir-3173, hsa-mir-3198-2, hsa-mir-363, hsa-mir-3648-2, hsa-mir-3650, hsa-mir-3661, hsa-mir-3666, hsa-mir-367, hsa-mir-3671, hsa-mir-3675,
hsa-mir-3680-2, hsa-mir-3681, hsa-mir-371a, hsa-mir-372, hsa-mir-373, hsa-mir-3920, hsa-mir-3940, hsa-mir-3942, hsa-mir-4296, hsa-mir-4325, hsa-mir-4423, hsa-mir-4435-1, hsa-mir-4435-2, hsa-mir-4452, hsa-mir-4485, hsa-mir-4488, hsa-mir-4517, hsa-mir-454, hsa-mir-4663, hsa-mir-4726, hsa-mir-4733, hsa-mir-4734, hsa-mir-4750, hsa-mir-4770, hsa-mir-4778,
hsa-mir-4781, hsa-mir-4783, hsa-mir-4794, hsa-mir-4796, hsa-mir-4803, hsa-mir-5011, hsa-mir-5092, hsa-mir-512-1, hsa-mir-512-2, hsa-mir-5194, hsa-mir-548ae-2, hsa-mir-548am, hsa-mir-548ao, hsa-mir-548f-2, hsa-mir-548v, hsa-mir-5582, hsa-mir-5584, hsa-mir-5585, hsa-mir-568, hsa-mir-570, hsa-mir-578, hsa-mir-5787, hsa-mir-580, hsa-mir-582, hsa-mir-583,
hsa-mir-601, hsa-mir-604, hsa-mir-605, hsa-mir-6073, hsa-mir-6083, hsa-mir-611, hsa-mir-6134, hsa-mir-619, hsa-mir-628, hsa-mir-629, hsa-mir-636, hsa-mir-6503, hsa-mir-6730, hsa-mir-6735, hsa-mir-6743, hsa-mir-6749, hsa-mir-675, hsa-mir-6750, hsa-mir-6764, hsa-mir-6784, hsa-mir-6802, hsa-mir-6803, hsa-mir-6804, hsa-mir-6805, hsa-mir-6824,
hsa-mir-6868, hsa-mir-6878, hsa-mir-6887, hsa-mir-7107, hsa-mir-7150, hsa-mir-8082, hsa-mir-873, hsa-mir-876, hsa-mir-922, hsa-mir-92a-2, hsa-mir-933, hsa-mir-938, hsa-mir-942
